Organism: Homo sapiens
Source: Enrichr library Rummagene signatures
Set type: gene sets mined from supplementary tables of open-access papers
Resource: https://rummagene.com/

Labelled up (296):
ABHD11 ADARB2 ADGRG1 ALPG ALPI ALPL ALPP ANKRD65 AOC1 APOA1 AQP12A AQP12B AQP2 AQP5 ARX ASIC2 ASRGL1 AVPR1B BEND7 BIK BOK BPIFB3 BST2 C2CD4C CABCOCO1
CADM3 CAPN13 CAPN9 CARTPT CCDC106 CCL21 CCN6 CCNA1 CD22 CDC20B CDH12 CEACAM1 CEACAM5 CEACAM6 CEACAM7 CFAP46 CFAP65 CFC1 CFC1B CHGA CHMP4C CHP2 CISH CITED4 CKMT1A
CKMT1B CLDN3 CLIC3 CLIC6 CLPS CLVS1 CMTM7 CNDP2 CNFN COX6B2 CRACR2B CREB3L4 CRIP1 CRIP2 CRYGB CRYGC CRYGN CSF3 CTNND2 CXCL1 CXCL17 CXCL2 CXCL3 CXCL5 CXCL6
CYP26A1 DACT2 DEFB1 DEGS2 DGLUCY DNAJC22 DTX1 DUOX1 DYDC2 DYNLRB2 EBP ELAPOR1 ELMO3 EPHA10 EPN3 EPS8L1 ERN2 ESPN ESR1 ETV4 FAIM2 FAM181A FAM216B FAM3B FOLR1
FOXA3 FUT2 FUT2BP FXYD3 GABRG1 GDF5 GJB1 GOLT1A GSTA1 GSTA2 GSTA3 GSTA5 H2AC25 HGD HID1 HMGCS2 HOXD1 HP HPN HPR HSBP1L1 HSD11B2 HSD17B3 HSH2D IFI27
IFI27L1 IFI27L2 IQSEC3 ITLN1 ITLN2 KCNA5 KCNV1 KIF5A KLHDC7A KLHDC9 KLK11 KLK6 KLK8 KRTCAP3 LAMA1 LARGE2 LCN12 LCN2 LDLRAD1 LEFTY1 LGSN LHFPL7 LRG1 LRP2 LRRC26
LYPD2 M1AP MAG MDK MISP MMEL1 MROH2A MROH6 MSX1 MUC1 MUC13 MUC2 MUC5AC MUC5B MUC6 MYH14 NCMAP NEIL1 NHERF1 NKX2-1 NOXA1 NPAS3 NPFFR1 NPTXR NR2F6
NXNL2 ORM1 ORM2 OSGIN1 OTOS OVOL2 PARD6A PCP2 PCSK1N PDLIM1 PDYN PDZK1IP1 PGR PHYHD1 PIGR PIM3 PLEKHS1 PLLP PNOC PNP PODXL PPP1R14D PPP1R1B PRR15 PRSS16
PRSS22 PRSS33 PSCA PSG1 PSG3 PSG4 PSG6 PSG7 PSG8 PSG9 REC8 REEP6 RIPK3 RNF183 RPL29 SACK1E SCGB2A1 SCGB2A2 SCGB3A1 SCNN1A SERPINA1 SERPINA5 SFTA2 SFTPB SIGIRR
SIGLEC15 SLC18A3 SLC27A2 SLC47A1 SLC47A2 SLC52A3 SLC7A4 SLCO1A2 SLPI SMIM1 SMIM22 SNCB SNTN SOX17 SPACA4 SPATA31A1 SPATA31A3 SPATA31A5 SPATA31A6 SPATA31A7 SPATA31C1 SPATA31C2 SPATA31E1 SPDEF SPINK4
SPINT2 SRARP SRD5A3 SREBF1 SST ST6GALNAC1 STAP2 STARD10 STMN2 SULT1A1 SULT1A2 SULT1A3 SULT1A4 SV2C SYNE4 SYTL1 TCF21 TESMIN TFF2 TFF3 TGM1 TJP3 TLCD1 TM7SF2 TMC4
TMEM125 TMEM139 TMEM184A TMEM238 TMEM61 TMPRSS3 TNF TNFSF14 TRPM5 TSTD1 TTC39A UGT8 UPK1B VWA1 WDR86 WDR93 WFDC2 WNT4 ZBTB42 ZNF467 ZNF880

Gene set: PMC10171113-crc-22-0520-s02.xlsx-DE Genes UP In carcinoma-Unnamed 0
Study: PMC10171113
